Compound: Ro 63-0563
Species: Homo sapiens
Database: DSigDB
Evidence: PubChem bioassay activity

Targets (1):
- HTR6 (5-hydroxytryptamine receptor 6)
